Structure: organism (part 2 of 16)
Species: Drosophila melanogaster
Database: Alliance of Genome Resources curated wild-type expression
Description: An individual member of the species Drosophila melanogaster.
Identifier: FBbt:00000001
Parent terms: is a multicellular structure
Child terms with annotated genes: tagma (6524); embryo (4362); larva (4989); prepupa (2); pupa (51); adult (6896); organ system (7126); male organism (1748); female organism (1141); midline (4)
Further genes annotated only to more specific terms: 4496

Genes expressed here, continued:
- CtsF: (embryonic cycle 8, RNA in situ); (embryonic stage 11, RNA in situ); 16 more
- betaCOP: (embryonic stage 9, northern) PMID:8127899; (embryonic stage 10, northern) PMID:8127899; 11 more
- Vps60: (embryonic stage 15, RNA in situ); (embryonic stage 11, RNA in situ); 20 more
- nullo: (embryonic cycle 14, RNA in situ) PMID:11970893; (embryonic cycle 14, transcript expression) PMID:1378418; 2 more
- CG10265: (embryonic stage 3, RNA in situ); (embryonic cycle 7, RNA in situ); 7 more
- Chchd3: (embryonic stage 5, RNA in situ); (embryonic stage 8, RNA in situ); 20 more
- Ccdc58: (embryonic stage 12, RNA in situ); (embryonic stage 3, RNA in situ); 16 more
- Mat89Ba: (embryonic cycle 4, RNA in situ); (embryonic stage 3, RNA in situ); 10 more
- Jhe: (larval stage, RT-PCR) PMID:15890182; (adult stage, RT-PCR) PMID:15890182; 1 more
- Pex7: (embryonic stage 9, immunohistochemistry) PMID:32191843
- brat: (embryonic stage 8, RNA in situ); (embryonic stage 6, RNA in situ); 12 more
- Sac1: (embryonic stage 12, RNA in situ); (embryonic stage 16, RNA in situ); 21 more
- Cog1: (embryonic stage 2, RNA in situ); (embryonic stage 1, RNA in situ); 7 more
- RpS25: (embryonic stage 6, RNA in situ); (embryonic stage 11, RNA in situ); 20 more
- CG11883: (embryonic stage 3, RNA in situ); (embryonic stage 6, RNA in situ); 10 more
- Rrp45: (embryonic stage 4, RNA in situ); (embryonic stage 12, RNA in situ); 16 more
- SdhA: (embryonic cycle 8, RNA in situ); (embryonic stage 8, RNA in situ); 16 more
- lncRNA:CR44317: (embryonic stage 6, transcript expression) PMID:28860209
- Alas: (embryonic stage 1, northern) PMID:10601299; (embryonic stage 6, northern) PMID:10601299; 23 more
- CG11109: (embryonic stage 12, RNA in situ); (embryonic stage 10, RNA in situ); 20 more
- NimC4: (embryonic stage 7, RNA in situ); (embryonic stage 5, RNA in situ); 5 more
- CG14194: (embryonic stage 6, RNA in situ); (embryonic stage 2, RNA in situ); 20 more
- Mys45A (Mystery 45A): (embryonic stage 5, RNA in situ); (embryonic stage 11, RNA in situ); 20 more
- CG4293: (embryonic stage 5, RNA in situ); (embryonic cycle 5, RNA in situ); 10 more
- da: (prepupal stage P3, in situ reporter) PMID:19486910; (prepupal stage P3, in situ reporter) PMID:22366109; 87 more
- CG7785: (embryonic stage 8, RNA in situ); (embryonic cycle 3, RNA in situ); 14 more
- ClpX: (embryonic stage 13, RNA in situ); (embryonic cycle 5, RNA in situ); 20 more
- Cpr64Ad: (embryonic cycle 5, RNA in situ); (embryonic cycle 3, RNA in situ); 7 more
- eIF4EHP: (embryonic cycle 4, RNA in situ); (embryonic stage 2, RNA in situ); 10 more
- RtGEF: (embryonic stage 7, RNA in situ); (embryonic stage 11, RNA in situ); 21 more
- caz (cabeza): (embryonic stage 5, RNA in situ); (embryonic stage 10, RNA in situ); 20 more
- CG17167: (embryonic stage 6, RNA in situ); (embryonic stage 11, RNA in situ); 20 more
- Blos4 (Biogenesis of lysosome-related organelles complex 1, subunit 4): (embryonic cycle 3, RNA in situ); (embryonic cycle 5, RNA in situ); 10 more
- CG4476: (embryonic cycle 6, RT-PCR) PMID:17443808; (blastoderm stage, RT-PCR) PMID:17443808; 30 more
- Rnp4F: (embryonic stage 7, RNA in situ); (embryonic cycle 3, RNA in situ); 21 more
- Klc: (embryonic stage 2, RNA in situ); (embryonic cycle 3, RNA in situ); 7 more
- sqd: (embryonic cycle 3, RNA in situ); (embryonic stage 5, RNA in situ); 20 more
- janA: (pharate adult stage P15(i), northern) PMID:2503707; (prepupal stage P4(i), northern) PMID:2503707; 62 more
- phr6-4: (embryonic stage 4, RNA in situ); (embryonic cycle 5, RNA in situ); 20 more
- CG14646: (embryonic stage 6, RNA in situ); (embryonic cycle 8, RNA in situ); 20 more
- x16 (x16 splicing factor): (early extended germ band stage, transcript expression) PMID:10640718; (embryonic stage 6, transcript expression) PMID:10640718; 26 more
- CG5516 (uncharacterized protein): (embryonic stage 12, RNA in situ); (embryonic cycle 4, RNA in situ); 20 more
- Snr1: (embryonic stage 3, immunohistochemistry) PMID:15454538; (embryonic stage 4, RNA in situ); 14 more
- CG17994: (embryonic cycle 8, RNA in situ); (embryonic cycle 4, RNA in situ); 7 more
- twe: (embryonic cycle 8, RNA in situ) PMID:1286615; (embryonic cycle 5, RNA in situ) PMID:1286615; 12 more
- Dnaaf5: (embryonic stage 3, RNA in situ); (embryonic cycle 8, RNA in situ); 10 more
- Keap1 (Keap1): (embryonic stage 1, RNA in situ); (embryonic cycle 4, RNA in situ); 7 more
- 140up (upstream of RpII140): (embryonic stage 3, RNA in situ); (embryonic cycle 4, RNA in situ); 7 more
- Rab11 (Rab11): (embryonic stage, northern) PMID:9197407; (embryonic stage 5, immunohistochemistry) PMID:19039786; 1 more
- CG31612: (embryonic stage 4, RNA in situ); (embryonic cycle 4, RNA in situ); 10 more
- dgrn: (embryonic stage 9, RNA in situ); (embryonic stage 12, RNA in situ); 15 more
- PIG-B: (embryonic stage 1, RNA in situ); (embryonic stage 6, RNA in situ); 16 more
- CG11164: (embryonic stage 4, RNA in situ); (embryonic cycle 5, RNA in situ); 14 more
- Rrp5: (embryonic cycle 6, RNA in situ); (embryonic stage 3, RNA in situ); 16 more
- CG7322: (embryonic cycle 4, RNA in situ); (embryonic cycle 6, RNA in situ); 7 more
- CG11837: (embryonic cycle 8, RNA in situ); (embryonic cycle 7, RNA in situ); 7 more
- CG42516: (embryonic stage 1, RNA in situ); (embryonic stage 9, RNA in situ); 16 more
- Prx6a: (day 2 of adulthood, northern) PMID:11677042; (pupal stage, northern) PMID:11677042; 3 more
- Gart: (embryonic cycle 4, RNA in situ); (embryonic stage 2, RNA in situ); 10 more
- ADD1: (embryonic stage 11, RNA in situ); (embryonic stage 5, RNA in situ); 16 more
- CG18011: (embryonic stage 8, RNA in situ); (embryonic cycle 8, RNA in situ); 16 more
- Atg8b: (embryonic stage 11, RNA in situ); (embryonic stage 15, RNA in situ); 20 more
- UbcE2M: (embryonic stage 8, RNA in situ); (embryonic stage 12, RNA in situ); 20 more
- Rb97D: (embryonic stage 15, RNA in situ); (embryonic cycle 6, RNA in situ); 20 more
- CG4991: (embryonic cycle 7, RNA in situ); (embryonic stage 3, RNA in situ); 10 more
- CG5776: (embryonic stage 6, RNA in situ); (embryonic stage 3, RNA in situ); 10 more
- Lipt2: (embryonic stage 5, RNA in situ); (embryonic stage 1, RNA in situ); 10 more
- Pmi: (embryonic cycle 8, RNA in situ); (embryonic stage 5, RNA in situ); 10 more
- BOD1: (embryonic stage 16, RNA in situ); (embryonic stage 13, RNA in situ); 20 more
- hig: (embryonic cycle 4, RNA in situ); (embryonic stage 7, RNA in situ); 16 more
- CG8388: (embryonic cycle 5, RNA in situ); (embryonic cycle 7, RNA in situ); 10 more
- vn: (blastoderm stage, RNA in situ) PMID:8824589
- Pbgs: (embryonic cycle 4, RNA in situ); (embryonic stage 3, RNA in situ); 7 more
- Alg-2: (embryonic cycle 5, RNA in situ); (embryonic cycle 3, RNA in situ); 10 more
- CG3376: (embryonic cycle 3, RNA in situ); (embryonic cycle 5, RNA in situ); 7 more
- Wnt4: (embryonic stage 10, RNA in situ) PMID:7867502; (embryonic stage 11, RNA in situ) PMID:10498678; 4 more
- CG5098 (uncharacterized protein): (embryonic cycle 7, RNA in situ); (embryonic stage 11, RNA in situ); 16 more
- mRpL45: (embryonic stage 6, RNA in situ); (embryonic stage 2, RNA in situ); 20 more
- Noc2: (embryonic stage 4, RNA in situ); (embryonic stage 2, RNA in situ); 12 more
- vls: (embryonic stage 12, RNA in situ); (embryonic stage 6, RNA in situ); 16 more
- CG12075: (embryonic stage 14, RNA in situ); (embryonic stage 15, RNA in situ); 4 more
- Bap55: (embryonic stage 4, RNA in situ); (embryonic cycle 8, RNA in situ); 16 more
- CG14511 (uncharacterized protein): (embryonic stage 3, RNA in situ); (embryonic stage 4, RNA in situ); 10 more
- ics: (embryonic cycle 6, RNA in situ); (embryonic cycle 5, RNA in situ); 7 more
- CG14722: (embryonic stage 4, RNA in situ); (embryonic stage 9, RNA in situ); 16 more
- cv-2: (embryonic stage 5, RNA in situ) PMID:18539121
- tsg: (embryonic cycle 6, northern) PMID:9618496; (embryonic cycle 3, northern) PMID:9618496; 18 more
- Liprin-beta: (embryonic stage 14, RNA in situ) PMID:21084592
- CG17593 (uncharacterized protein): (embryonic stage 11, RNA in situ); (embryonic stage 14, RNA in situ); 20 more
- Rim2: (embryonic stage 1, RNA in situ); (embryonic cycle 7, RNA in situ); 7 more
- up: (embryonic stage 17, northern) PMID:2124273; (embryonic stage 3, RNA in situ); 23 more
- tin: (embryonic stage 7, immunohistochemistry) PMID:9362473; (embryonic stage 8, immunohistochemistry) PMID:9362473; 1 more
- Gcn5 (Gcn5 acetyltransferase): (embryonic stage 10, RNA in situ); (embryonic stage 11, RNA in situ); 16 more
- Mkk4: (embryonic stage 9, RNA in situ); (embryonic stage 3, RNA in situ); 21 more
- CG3589: (embryonic stage 16, RNA in situ); (embryonic cycle 6, RNA in situ); 20 more
- TM9SF2 (Transmembrane 9 superfamily protein member 2): (embryonic stage 4, RNA in situ); (embryonic stage 8, RNA in situ); 16 more
- PGAP2 (Post-GPI attachment to proteins 2): (embryonic cycle 7, RNA in situ); (embryonic stage 5, RNA in situ); 10 more
- CG5447 (uncharacterized protein): (embryonic cycle 6, RNA in situ); (embryonic stage 3, RNA in situ); 10 more
- Gtpx (Glutathione peroxidase homolog with thioredoxin peroxidase activity): (embryonic cycle 5, RNA in situ); (embryonic cycle 5, RNA in situ) PMID:12715897; 19 more
- Moe: (embryonic stage 9, RNA in situ); (embryonic cycle 7, RNA in situ); 20 more
- adp: (late third instar larval stage, northern) PMID:12717455; (pharate adult stage P12(i), northern) PMID:12717455; 50 more
- CG8319: (embryonic cycle 5, RNA in situ); (embryonic stage 1, RNA in situ); 7 more
- path: (embryonic stage 11, RNA in situ); (embryonic cycle 3, RNA in situ); 11 more
- 2mit: (embryonic stage 9, RNA in situ) PMID:24098788; (embryonic stage 5, RNA in situ) PMID:24098788
- GCS1: (embryonic stage 1, RNA in situ); (embryonic cycle 3, RNA in situ); 7 more
- CenB1A (Centaurin beta 1A): (embryonic cycle 8, RNA in situ); (embryonic cycle 7, RNA in situ); 16 more
- fd3F: (embryonic cycle 9, RNA in situ) PMID:14745961; (embryonic stage 11, RNA in situ) PMID:14745961; 42 more
- Nop56: (embryonic stage 6, RNA in situ); (embryonic stage 4, RNA in situ); 20 more
- l(2)04884 (lethal (2) 04884): (embryonic stage, in situ reporter)
- CG17574 (uncharacterized protein): (embryonic stage 16, RNA in situ); (embryonic stage 14, RNA in situ); 20 more
- Sec22: (embryonic cycle 3, RNA in situ); (embryonic cycle 7, RNA in situ); 7 more
- MED9: (embryonic cycle 7, RNA in situ); (embryonic cycle 3, RNA in situ); 7 more
- LSm3: (embryonic stage 3, RNA in situ); (embryonic stage 4, RNA in situ); 16 more
- Atg3: (embryonic stage 11, RNA in situ); (embryonic stage 15, RNA in situ); 20 more
- timeout: (embryonic stage 2, RNA in situ); (embryonic stage 1, RNA in situ); 10 more
- Meltrin: (embryonic cycle 6, RNA in situ); (prepupal stage, northern) PMID:20705134; 54 more
- RalGPS: (embryonic cycle 8, RNA in situ); (embryonic cycle 7, RNA in situ); 10 more
- CG11537: (embryonic cycle 5, RNA in situ); (embryonic cycle 4, RNA in situ); 7 more
- CG4455: (embryonic stage 9, RNA in situ); (embryonic stage 5, RNA in situ); 16 more
- Rpn11 (Regulatory particle non-ATPase 11): (embryonic stage 9, RNA in situ); (embryonic stage 15, RNA in situ); 20 more
- ras: (embryonic stage 14, RNA in situ); (embryonic stage 3, RNA in situ); 15 more
- CG31650: (embryonic stage 9, RNA in situ); (embryonic stage 3, RNA in situ); 16 more
- Chrac-16: (embryonic stage 2, RNA in situ); (embryonic stage 1, RNA in situ); 14 more
- hb: (embryonic cycle 5, RNA in situ) PMID:10741965; (embryonic stage 4, in situ reporter) PMID:2567637; 46 more
- ths: (embryonic stage, northern) PMID:15084280
- CG7289: (embryonic stage 5, RNA in situ); (embryonic stage 4, RNA in situ); 1 more
- vlc: (embryonic stage 13, RNA in situ); (embryonic stage 2, RNA in situ); 20 more
- Spt7: (embryonic cycle 5, RNA in situ); (embryonic stage 4, RNA in situ); 10 more
- Mes2: (embryonic cycle 7, RNA in situ); (embryonic stage 9, RNA in situ); 20 more
- RhoU: (embryonic stage 6, RNA in situ); (embryonic stage 4, RNA in situ); 12 more
- CG31998 (uncharacterized protein): (embryonic stage 8, RNA in situ); (embryonic stage 6, RNA in situ); 20 more
- FoxP (Forkhead box P): (embryonic stage 9, RNA in situ) PMID:14745961; (embryonic stage 4, RNA in situ) PMID:14745961; 12 more
- crp: (embryonic stage 1, RNA in situ); (embryonic stage 10, RNA in situ); 21 more
- CG6013: (embryonic cycle 6, RNA in situ); (embryonic stage 1, RNA in situ); 10 more
- CG13794: (first instar larval stage, RT-PCR) PMID:17443808; (embryonic stage 17, RT-PCR) PMID:17443808; 3 more
- olf186-M: (embryonic stage 5, RNA in situ); (embryonic stage 3, RNA in situ); 10 more
- CG5886: (embryonic stage 7, RNA in situ); (embryonic cycle 5, RNA in situ); 16 more
- jumu (jumeau): (embryonic stage 3, RNA in situ) PMID:22814603; (embryonic stage 4, RNA in situ); 15 more
- Ocrl: (embryonic cycle 3, RNA in situ); (embryonic cycle 5, RNA in situ); 7 more
- CG2875: (embryonic cycle 8, RNA in situ); (embryonic stage 16, RNA in situ); 20 more
- drongo (drongo): (embryonic cycle 6, RNA in situ); (embryonic cycle 3, RNA in situ); 7 more
- Poc1: (embryonic stage 6, RNA in situ); (embryonic stage 7, RNA in situ); 12 more
- Hayan: (embryonic stage 5, RNA in situ); (embryonic stage 12, RNA in situ); 20 more
- dnt: (embryonic stage 9, RNA in situ) PMID:10231580; (embryonic stage 9, RNA in situ) PMID:9858720; 34 more
- rost: (embryonic cycle 9, northern) PMID:9230076; (embryonic stage 7, northern) PMID:9230076; 16 more
- Wdr33: (embryonic stage 15, RNA in situ); (embryonic stage 12, RNA in situ); 20 more
- CG14229 (uncharacterized protein): (embryonic stage 4, RNA in situ); (embryonic stage 6, RNA in situ); 16 more
- TfIIB: (embryonic stage 15, RNA in situ); (embryonic cycle 7, RNA in situ); 20 more
- CG5800: (embryonic stage 10, RNA in situ); (embryonic stage 1, RNA in situ); 16 more
- CG17219: (embryonic stage 16, RNA in situ); (embryonic stage 1, RNA in situ); 20 more
- tws: (embryonic stage 3, RNA in situ) PMID:8382567; (embryonic stage 4, RNA in situ) PMID:8382567
- CG31091: (embryonic stage 5, RNA in situ); (embryonic cycle 7, RNA in situ); 10 more
- Drak: (embryonic stage, RT-PCR) PMID:20573980
- MFS14: (embryonic stage 6, RNA in situ) PMID:18255354; (embryonic stage 7, RNA in situ) PMID:18255354; 1 more
- sbb: (embryonic stage 16, RNA in situ); (embryonic stage 1, RNA in situ); 36 more
- LpR2: (embryonic stage 5, RNA in situ); (embryonic stage 2, RNA in situ); 10 more
- Hmg-2: (embryonic stage 4, RNA in situ); (embryonic stage 1, RNA in situ); 10 more
- ERp60: (embryonic cycle 7, RNA in situ); (embryonic stage 1, RNA in situ); 14 more
- CG16985: (embryonic cycle 8, RNA in situ); (embryonic stage 1, RNA in situ); 20 more
- CG7824: (embryonic stage 1, RNA in situ); (embryonic stage 2, RNA in situ); 10 more
- CG5916: (embryonic cycle 4, RNA in situ); (embryonic stage 3, RNA in situ); 7 more
- Lrr47: (embryonic stage 3, RNA in situ); (embryonic stage 2, RNA in situ); 10 more
- CG1603 (uncharacterized protein): (embryonic cycle 3, RNA in situ); (embryonic cycle 5, RNA in situ); 20 more
- mRpL37 (mitochondrial ribosomal protein L37): (embryonic stage 9, RNA in situ); (embryonic stage 1, RNA in situ); 20 more
- Mvk: (embryonic stage 7, RNA in situ); (embryonic cycle 4, RNA in situ); 14 more
- fz: (embryonic stage 3, RNA in situ) PMID:7923941; (embryonic stage 5, RNA in situ) PMID:7923941; 16 more
- Glut1: (embryonic cycle 4, RNA in situ); (embryonic stage 5, RNA in situ); 10 more
- Ets98B: (pharate adult stage, northern) PMID:1577186; (second instar larval stage, northern) PMID:1577186; 51 more
- CG12942: (embryonic stage 16, RNA in situ); (embryonic stage 8, RNA in situ); 20 more
- Arpc5: (embryonic stage 1, RNA in situ); (embryonic stage 9, RNA in situ); 20 more
- CG30008: (adult stage, RT-PCR) PMID:30554999
- CG3708: (embryonic stage 8, RNA in situ); (embryonic stage 10, RNA in situ); 20 more
- CG11291: (third instar larval stage, RT-PCR) PMID:19168029
- CG4593: (embryonic stage 15, RNA in situ); (embryonic stage 5, RNA in situ); 9 more
- Stim: (embryonic stage 14, RNA in situ); (embryonic stage 15, RNA in situ); 33 more
- Sdhaf3: (embryonic cycle 7, RNA in situ); (embryonic cycle 4, RNA in situ); 7 more
- lncRNA:CR31044: (embryonic stage 2, RNA in situ); (embryonic cycle 4, RNA in situ); 7 more
- trem: (embryonic cycle 6, RNA in situ); (embryonic cycle 4, RNA in situ); 16 more
- par-6: (embryonic stage, RNA in situ) PMID:11146625
- Atg13: (embryonic stage 2, RNA in situ); (embryonic cycle 5, RNA in situ); 7 more
- RpL17: (embryonic stage 10, RNA in situ); (embryonic stage 13, RNA in situ); 20 more
- or: (embryonic stage 2, RNA in situ); (embryonic cycle 3, RNA in situ); 7 more
- Arf4: (embryonic stage 15, RNA in situ); (embryonic stage 11, RNA in situ); 20 more
- Ndfip: (embryonic stage 3, RNA in situ); (embryonic cycle 4, RNA in situ); 7 more
- CG9662: (embryonic cycle 4, RNA in situ); (embryonic stage 3, RNA in situ); 10 more
- CG4497: (embryonic cycle 7, RNA in situ); (embryonic cycle 5, RNA in situ); 7 more
- Mp20: (pharate adult stage P15, northern) PMID:2537318
- lin-28: (embryonic stage, RT-PCR) PMID:30415010; (embryonic stage, western) PMID:30415010; 1 more
- Naus: (embryonic stage 11, RNA in situ); (embryonic cycle 3, RNA in situ); 20 more
- RanBP3: (embryonic stage 1, RNA in situ); (embryonic stage 9, RNA in situ); 16 more
- hiro: (embryonic cycle 3, RNA in situ); (embryonic cycle 6, RNA in situ); 7 more
- CG18507: (embryonic cycle 6, RNA in situ); (embryonic cycle 5, RNA in situ); 12 more
- RnpS1: (embryonic stage 2, RNA in situ); (embryonic stage 4, RNA in situ); 10 more
- Sesn: (embryonic cycle 7, RNA in situ); (embryonic stage 8, RNA in situ); 12 more
- EcR (Ecdysone receptor): (embryonic cycle 4, RNA in situ); (embryonic stage 14, northern) PMID:8324824; 49 more
- CG17768: (embryonic stage 7, RNA in situ); (embryonic stage 5, RNA in situ); 20 more
- aos (argos): (embryonic stage, in situ reporter) PMID:1606617; (embryonic stage, RNA in situ) PMID:1606617
- lmgA: (embryonic stage 4, RNA in situ); (embryonic stage 8, RNA in situ); 22 more
- qless (qless): (embryonic cycle 8, RNA in situ); (embryonic cycle 4, RNA in situ); 10 more
- Aldh: (embryonic cycle 7, RNA in situ); (embryonic cycle 4, RNA in situ); 7 more
- Arp1: (embryonic stage 7, RNA in situ); (embryonic stage 8, RNA in situ); 20 more
- CG12134: (embryonic cycle 8, RNA in situ); (embryonic stage 8, RNA in situ); 14 more
- CG7916: (embryonic stage 9, RNA in situ); (embryonic cycle 4, RNA in situ); 20 more
- Mmp1: (embryonic stage 13, RNA in situ) PMID:12530966
- aurB: (embryonic stage 7, northern) PMID:10231582; (embryonic stage 16, northern) PMID:10231582; 30 more
- Atet: (embryonic stage 4, RNA in situ); (embryonic stage 6, RNA in situ); 1 more
- CycD: (embryonic stage 3, RNA in situ); (embryonic stage 10, RNA in situ); 21 more
- CG1316: (embryonic stage 10, RNA in situ); (embryonic stage 3, RNA in situ); 14 more
- Septin1: (embryonic stage 5, RNA in situ); (embryonic stage 10, RNA in situ); 20 more
- dnk: (embryonic stage 9, RNA in situ); (embryonic cycle 7, RNA in situ); 14 more
- KrT95D: (embryonic stage 4, RNA in situ); (embryonic stage 1, RNA in situ); 12 more
- fs(1)h: (embryonic stage 2, RNA in situ); (embryonic cycle 4, RNA in situ); 7 more
- lncRNA:CR42646: (embryonic stage 4, RNA in situ); (embryonic stage 9, RNA in situ); 20 more
- CG10352: (embryonic cycle 5, RNA in situ); (embryonic stage 3, RNA in situ); 10 more
- ATPsynG: (embryonic stage 5, RNA in situ); (embryonic cycle 8, RNA in situ); 12 more
- al: (embryonic cycle 7, RNA in situ); (embryonic cycle 4, RNA in situ); 7 more
- Mink: (embryonic stage 11, RNA in situ); (embryonic stage 5, RNA in situ); 14 more
- Irp-1A (Iron regulatory protein 1A): (embryonic stage 1, RNA in situ); (embryonic stage 5, RNA in situ); 11 more
- Mef2: (embryonic stage 4, RNA in situ); (embryonic stage 5, northern) PMID:7605749; 11 more
- RpL18A: (embryonic stage 8, RNA in situ); (embryonic stage 12, RNA in situ); 20 more
- Rhau: (embryonic cycle 7, RNA in situ); (embryonic stage 4, RNA in situ); 16 more
- CG5808: (embryonic stage 6, RNA in situ); (embryonic cycle 8, RNA in situ); 10 more
- kel: (embryonic cycle 3, RNA in situ); (embryonic stage 8, RNA in situ); 11 more
- Calr: (third instar - partially cleared gut stage, northern) PMID:14508319; (pupal stage P5(ii), northern) PMID:14508319; 52 more
- Nprl2: (embryonic cycle 7, RNA in situ); (embryonic cycle 4, RNA in situ); 7 more
- pasi2: (embryonic stage 1, RNA in situ) PMID:26329602; (embryonic stage 3, RNA in situ) PMID:26329602; 9 more
- CG9795: (embryonic stage 16, RNA in situ); (embryonic stage 3, RNA in situ); 20 more
- eRF1: (embryonic cycle 6, RNA in situ); (embryonic cycle 7, RNA in situ); 10 more
- Prps: (embryonic cycle 8, RNA in situ); (embryonic cycle 3, RNA in situ); 12 more
- CG6136: (embryonic cycle 7, RNA in situ); (embryonic stage 2, RNA in situ); 10 more
- PTP-ER (Protein tyrosine phosphatase-ERK/Enhancer of Ras1): (embryonic stage 14, RNA in situ); (embryonic stage 10, RNA in situ); 20 more
- CG7044: (embryonic stage 10, RNA in situ); (embryonic stage 14, RNA in situ); 20 more
- CG31793: (embryonic stage 4, RNA in situ); (embryonic stage 1, RNA in situ); 10 more
- Pcd: (embryonic cycle 4, RNA in situ); (embryonic cycle 8, RNA in situ); 7 more
- Syx18: (embryonic stage 3, RNA in situ); (embryonic cycle 7, RNA in situ); 7 more
- Nfs1 (Nfs1 cysteine desulfurase): (embryonic stage 2, RNA in situ); (embryonic cycle 5, RNA in situ); 7 more
- CG7276: (embryonic cycle 6, RNA in situ); (embryonic cycle 5, RNA in situ); 7 more
- CG32236: (embryonic cycle 7, RNA in situ); (embryonic stage 3, RNA in situ); 10 more
- eIF2Bdelta: (embryonic stage 8, RNA in situ); (embryonic cycle 4, RNA in situ); 20 more
- Prosalpha4: (embryonic stage 15, RNA in situ); (embryonic stage 14, RNA in situ); 20 more
- crok: (embryonic stage 7, RNA in situ); (embryonic cycle 5, RNA in situ); 14 more
- msl-3 (male-specific lethal 3): (embryonic stage 3, RNA in situ); (embryonic stage 4, RNA in situ); 20 more
- Nacalpha (Nascent polypeptide associated complex protein alpha subunit): (embryonic cycle 3, RNA in situ); (embryonic stage 16, RNA in situ); 18 more
- RpS5a: (embryonic stage 16, RNA in situ); (embryonic stage 13, RNA in situ); 20 more
- Cenp-C: (embryonic stage 12, RNA in situ); (embryonic stage 7, RNA in situ); 20 more
- Gli: (embryonic stage 5, RNA in situ); (embryonic stage 1, RNA in situ); 18 more
- plx: (second instar larval stage, northern) PMID:1418995; (adult stage, northern) PMID:1418995; 41 more
- Dbp21E2: (embryonic stage 3, RNA in situ); (embryonic cycle 3, RNA in situ); 12 more
- CG14907: (embryonic cycle 4, RNA in situ); (embryonic cycle 8, RNA in situ); 10 more
- CG13123: (embryonic stage 16, RNA in situ); (embryonic stage 9, RNA in situ); 20 more
- CG6985: (embryonic stage 3, RNA in situ); (embryonic stage 2, RNA in situ); 7 more
- eEF1gamma (eukaryotic translation elongation factor 1 gamma): (embryonic cycle 8, RNA in situ); (embryonic cycle 4, RNA in situ); 22 more
- toc: (embryonic cycle 13, immunohistochemistry) PMID:11783007; (embryonic cycle 2, immunohistochemistry) PMID:11783007; 26 more
- l(2)09851: (embryonic cycle 5, RNA in situ); (embryonic cycle 8, RNA in situ); 14 more
- CG17287: (adult stage, RT-PCR) PMID:18719403
- Nop10: (embryonic stage 7, RNA in situ); (embryonic cycle 8, RNA in situ); 20 more
- Drip (drip): (embryonic stage 5, RNA in situ) PMID:15800049
- CG31875: (embryonic stage 14, RNA in situ); (embryonic stage 5, RNA in situ); 20 more
- Cpsf6: (embryonic stage 11, RNA in situ); (embryonic stage 9, RNA in situ); 16 more
- TTLL12: (embryonic stage 9, RNA in situ); (embryonic cycle 8, RNA in situ); 14 more
- out: (embryonic stage 2, RNA in situ); (embryonic cycle 5, RNA in situ); 7 more
- futsch: (wandering third instar larval stage, RT-PCR) PMID:25429138
- CG12746 (uncharacterized protein): (embryonic cycle 6, RNA in situ); (embryonic cycle 8, RNA in situ); 10 more
- Spn42Da: (embryonic cycle 7, RNA in situ); (embryonic stage 3, RNA in situ); 10 more
- Dlish: (embryonic stage 2, RNA in situ); (embryonic cycle 5, RNA in situ); 7 more
- CHES-1-like: (embryonic stage 5, RNA in situ); (embryonic stage 3, RNA in situ); 11 more
- ind: (embryonic cycle 8, RNA in situ); (embryonic stage 5, RNA in situ); 12 more
- CG4702 (uncharacterized protein): (embryonic stage 7, RNA in situ); (embryonic stage 6, RNA in situ); 3 more
- so: (embryonic stage 5, RNA in situ) PMID:10751176; (embryonic stage 6, RNA in situ) PMID:10751176
- Sirt1: (embryonic cycle 4, RNA in situ); (embryonic stage 5, RNA in situ); 23 more
- dind: (embryonic stage 11, RNA in situ); (embryonic stage 1, RNA in situ); 20 more
- nej: (embryonic stage 5, immunohistochemistry) PMID:11997517; (embryonic stage 7, immunohistochemistry) PMID:11997517; 20 more
- Pgant5: (embryonic stage 3, RNA in situ); (embryonic cycle 3, RNA in situ); 7 more
- Pld3: (embryonic cycle 7, RNA in situ); (embryonic cycle 6, RNA in situ); 10 more
- Cnot4: (embryonic stage 13, RNA in situ); (embryonic stage 5, RNA in situ); 20 more
- Arf1: (embryonic cycle 3, RNA in situ); (embryonic cycle 8, RNA in situ); 20 more
- z: (late extended germ band stage, northern) PMID:2853686; (embryonic stage 10, RNA in situ); 31 more
- Rilpl: (embryonic stage 7, RNA in situ); (embryonic cycle 7, RNA in situ); 13 more
- ifc: (embryonic stage 3, RNA in situ); (embryonic cycle 7, RNA in situ); 12 more
- Vps24: (embryonic stage 5, RNA in situ); (embryonic stage 4, RNA in situ); 20 more
- Sxl: (adult stage, RT-PCR) PMID:30590805; (embryonic stage, immunohistochemistry) PMID:10556072; 4 more
- Nup43: (embryonic cycle 7, RNA in situ); (embryonic cycle 6, RNA in situ); 16 more
- CG33155: (embryonic stage 12, RNA in situ); (embryonic stage 11, RNA in situ); 20 more
- tinc: (embryonic stage 6, RNA in situ); (embryonic stage 4, RNA in situ); 1 more
- Rpt6: (embryonic stage 6, RNA in situ); (embryonic stage 15, RNA in situ); 32 more
- mbc: (embryonic cycle 4, RNA in situ); (embryonic stage 1, RNA in situ); 11 more
- Mad: (embryonic cycle 4, RNA in situ); (embryonic cycle 5, RNA in situ); 15 more
- SRPK: (embryonic cycle 5, RNA in situ); (embryonic stage 10, RNA in situ); 20 more
- l(1)10Bb: (embryonic stage 3, RNA in situ); (embryonic cycle 5, RNA in situ); 16 more
- mRpS26: (embryonic stage 13, RNA in situ); (embryonic stage 12, RNA in situ); 16 more
- HtrA2: (embryonic stage 7, RNA in situ); (embryonic stage 3, RNA in situ); 14 more
- MBD-like: (embryonic stage 3, RNA in situ); (embryonic stage 14, RNA in situ); 29 more
- mRpS18C: (embryonic stage 14, RNA in situ); (embryonic cycle 4, RNA in situ); 20 more
- noc: (embryonic stage 5, RNA in situ) PMID:19679121; (embryonic stage 15, RNA in situ) PMID:12117809; 7 more
- chn: (embryonic stage 3, RNA in situ); (embryonic cycle 5, RNA in situ); 7 more
- danr: (embryonic stage 5, RNA in situ) PMID:15162514
- Acer: (embryonic stage 5, RNA in situ); (embryonic stage 7, RNA in situ); 5 more
- yip2: (embryonic cycle 7, RNA in situ); (embryonic stage 1, RNA in situ); 10 more
- Ppt2: (embryonic cycle 3, RNA in situ); (embryonic stage 8, RNA in situ); 17 more
- CG16989 (uncharacterized protein): (embryonic stage 16, RNA in situ); (embryonic stage 9, RNA in situ); 20 more
- mRpS29: (embryonic cycle 5, RNA in situ); (embryonic cycle 6, RNA in situ); 7 more
- comt: (pharate adult stage P9, western) PMID:11389191; (pupal stage P5, western) PMID:11389191; 41 more
- hh: (embryonic stage 17, RNA in situ) PMID:1280560; (embryonic stage 17, RNA in situ) PMID:1340474; 38 more
- CG11241: (embryonic stage 3, RNA in situ); (embryonic cycle 7, RNA in situ); 12 more
- Etl1: (embryonic cycle 3, RNA in situ); (embryonic stage 4, RNA in situ); 16 more
- HGTX: (embryonic cycle 6, RNA in situ); (embryonic stage 3, RNA in situ); 7 more
- Ggt-1: (embryonic cycle 6, RNA in situ); (embryonic cycle 7, RNA in situ); 10 more
- tth (toothrin): (embryonic cycle 7, RNA in situ); (embryonic stage 2, RNA in situ); 16 more
- CG15332: (embryonic cycle 4, RNA in situ); (embryonic stage 6, RNA in situ); 10 more
- eIF2A (eukaryotic translation initiation factor 2A): (embryonic cycle 3, RNA in situ); (embryonic stage 10, RNA in situ); 20 more
- Mur29B: (adult stage, RT-PCR) PMID:18725942; (third instar larval stage, RT-PCR) PMID:18725942; 3 more
- CG42232 (uncharacterized protein): (embryonic stage 4, RNA in situ); (embryonic stage 9, RNA in situ); 16 more
- CG17361: (embryonic stage 15, RNA in situ); (embryonic stage 16, RNA in situ); 20 more
- CG1902: (embryonic stage 11, RNA in situ); (embryonic stage 6, RNA in situ); 7 more
- RpL19: (embryonic cycle 5, RNA in situ); (embryonic cycle 8, RNA in situ); 20 more
- RpS12: (embryonic stage 12, RNA in situ); (embryonic stage 15, RNA in situ); 20 more
- CG6654: (embryonic stage 10, RNA in situ); (embryonic stage 1, RNA in situ); 20 more
- Crtc: (embryonic stage 4, RNA in situ); (embryonic cycle 5, RNA in situ); 14 more
- Cyp6t1: (embryonic stage 1, RNA in situ); (embryonic cycle 6, RNA in situ); 9 more
- EMC4: (embryonic cycle 6, RNA in situ); (embryonic stage 8, RNA in situ); 16 more
- Diap1: (embryonic stage 1, RNA in situ); (embryonic cycle 6, RNA in situ); 14 more
- fs(1)K10: (embryonic stage 11, northern) PMID:16453754; (embryonic cycle 7, northern) PMID:16453754; 23 more
- Marf: (adult stage, northern) PMID:12128227; (embryonic cycle 5, RNA in situ) PMID:12128227; 11 more
- Prp40: (embryonic stage 13, RNA in situ); (embryonic stage 12, RNA in situ); 18 more
- Rpn8: (embryonic cycle 5, RNA in situ); (embryonic stage 13, RNA in situ); 20 more
- CG8924: (embryonic stage 4, RNA in situ); (embryonic stage 1, RNA in situ); 10 more
- Vha100-2: (embryonic cycle 4, RNA in situ); (embryonic stage 2, RNA in situ); 10 more
- CG2680 (uncharacterized protein): (third instar larval stage, RT-PCR) PMID:19168029
- Su(var)3-3: (embryonic stage 16, RNA in situ); (embryonic stage 2, RNA in situ); 20 more
- CG18766 (uncharacterized protein): (embryonic stage 4, RNA in situ); (embryonic cycle 6, RNA in situ); 16 more
- twi: (embryonic stage 5, RNA in situ) PMID:26896327; (embryonic stage 5, RNA in situ); 5 more
- Elp3: (embryonic stage 8, RNA in situ); (embryonic stage 9, RNA in situ); 14 more
- PpV (Protein phosphatase V): (embryonic stage 4, immunohistochemistry) PMID:8223492; (embryonic stage 5, northern) PMID:8223492; 2 more
- egh: (prepupal stage P4, northern) PMID:16979554; (pharate adult stage P15(i), northern) PMID:16979554; 53 more
- eIF3m: (embryonic stage 8, RNA in situ); (embryonic stage 16, RNA in situ); 20 more
- Septin2: (embryonic stage 3, RNA in situ) PMID:23841016; (dorsal closure stage, RNA in situ) PMID:23841016; 42 more
- Ptp69D: (embryonic stage 11, RNA in situ); (embryonic stage 7, RNA in situ); 16 more
- fs(1)N: (embryonic stage 3, RNA in situ); (embryonic stage 2, RNA in situ); 7 more
